GO term: membrane insertase activity
Species: Caenorhabditis elegans
Database: Gene Ontology annotations
Description: Binds transmembrane domain-containing proteins and mediates their integration into a membrane.
Identifier: GO:0032977
Parent terms: is a protein carrier activity
Aspect: molecular function
Evidence codes: IBA biological aspect of ancestor; IEA electronic annotation

Genes annotated directly (2):
- cox-18 (Cytochrome OXidase assembly protein): enables, IEA; IBA
- oxa-1 (Membrane insertase YidC/Oxa/ALB C-terminal domain-containing protein): enables, IEA; IBA

Genes annotated directly: contributes to, IBA (7):
F25H2.4, emc-1, Y43F8C.7, emc-2, emc-6, emc-3, emc-5
